Organism: Homo sapiens
Source: miEAA, miRPathDB GO Biological process mature

microRNAs (22):
- hsa-miR-100-5p
- hsa-miR-130a-3p
- hsa-miR-130b-3p
- hsa-miR-132-3p
- hsa-miR-142-3p
- hsa-miR-146a-5p
- hsa-miR-200b-3p
- hsa-miR-200c-3p
- hsa-miR-206
- hsa-miR-21-5p
- hsa-miR-29b-3p
- hsa-miR-301a-3p
- hsa-miR-301b-3p
- hsa-miR-324-5p
- hsa-miR-331-3p
- hsa-miR-3666
- hsa-miR-3675-5p
- hsa-miR-376c-3p
- hsa-miR-429
- hsa-miR-4295
- hsa-miR-6073
- hsa-miR-96-5p

microRNA set: activation of innate immune response
